GOBP_REVERSE_CHOLESTEROL_TRANSPORT
Mus musculus, MSigDB 2026.2.Mm, GO biological process

reverse cholesterol transport

Exact source: GO:0043691

Members (17):
Abca1, Abca5, Abcg1, Apoa1, Apoa2, Apoa4, Apoe, Apom, Ces1a, Ces1e, Ces1f, Ces1g, Hnf1a, Lcat, Lipg, Lrp1, Scarb1
